uridine kinase activity
Rattus norvegicus, Gene Ontology annotations

Catalysis of the reaction: ATP + uridine = ADP + UMP.

Identifier: GO:0004849
Synonyms: uridine phosphokinase activity
Parent terms: is a nucleoside kinase activity
Aspect: molecular function
Evidence codes: IBA biological aspect of ancestor; IEA electronic annotation; ISO sequence orthology; ISS sequence or structural similarity

Genes annotated directly (3):
- Uck1 (uridine-cytidine kinase 1): enables, IEA; ISO
- Uckl1 (uridine-cytidine kinase 1-like 1): enables, IEA; ISO
- Uck2 (uridine-cytidine kinase 2): enables, IEA; ISS; IBA; ISO
